Premature Ovarian Failure
Homo sapiens, Enrichr library GeDiPNet 2023

Set type: genes associated with a disease
Resource: http://gedipnet.bicnirrh.res.in/

Genes (18):
BMP15, CASTOR3P, CYP2E1, DIAPH2, ERCC6, FANCM, FIGLA, FOXL2, GDF9, HFM1, MCM8, MCM9, MSH5, NOBOX, NR5A1, POF1B, STAG3, SYCE1
